Gene list: PMC5665944-41598 2017 13858 MOESM3 ESM.xlsx-a Annotation-FGFR1 FGFR1
Species: Homo sapiens
Database: Enrichr library Rummagene kinases
Study: PMC5665944
Set type: gene sets mined from supplementary tables of open-access papers
Resource: https://rummagene.com/

Genes (315):
CTSH, TPPP2, FGA, DLD, TNFSF18, GZMB, EGFR, C1R, AURKB, IMPDH2, CD177, C1QBP, DEFA5, AKR1A1, RPL30, HBEGF, FAM3B, LDLRAD4, NPS, PCDHAC2, MATN3, SIGLEC6, MSR1, HS6ST1, FARS2,
RPS4X, BIN1, FGF1, PIK3C2A, DCUN1D5, CCDC126, RNASE1, KIR2DS1, COCH, MAPKAPK5, HYAL1, WNK3, LILRA4, ASAH2, PCDHA4, ZAP70, INHBC, CFD, CD14, LRFN1, CA10, ATF6, PROS1, HMGB2, MTAP,
HNRNPA2B1, CBR3, CAMP, KLK8, COPS7B, AMIGO2, PCSK7, ACP5, TNFSF15, CD209, MPL, KIR2DP1, KLK13, HSPA8, LBP, FCRL1, DNAJB14, STAB2, KLK5, DDR1, S100A5, UBC, CTSL, LILRA1, KIR2DL5B,
PDGFRB, CBLN4, NELL1, CA4, GFRAL, C8A, SEMA3G, STAU2, NTRK2, CTSC, FKBP1B, NDUFB4, ADAMTS13, ERP29, DCBLD2, LRRC74A, TFF1, KIR2DL3, NUDT8, EFNB1, RFK, PNP, FCN2, CSF1R, TGFBR3,
YBX2, DIABLO, REG3A, KIR2DL4, RAD51, FCN1, F2, CCL28, AHSG, TIMP2, PTGDS, FLT1, CA6, LRIG3, STK16, NRP1, CD33, CKAP2, CLGN, MAPK9, PTPRJ, OLR1, RPS3, LILRB1, COL28A1,
CD22, ITIH1, LPO, KIR2DS2, RETN, OSM, KIR2DL5A, ST3GAL6, PCDH9, LILRA2, CRIP2, ANXA2, MRPL58, NDUFB11, SLITRK3, LY6G6C, CHGB, VWC2, CCL18, MMP1, TNFRSF1A, IL9, VTN, TNFRSF1B, TYRO3,
C3, LILRA6, KIR3DS1, LMAN2, APLP2, FN1, CD80, DSG1, LILRB2, ERBB3, KIR2DS3, ERBB4, NID1, KIR3DL1, IGFBP6, CD36, PLA2G7, SERPINC1, SAP30, FCRL5, PGLYRP2, REN, EFEMP1, SEMG2, APOH,
KLK6, PRG3, HK2, CCL17, IMPDH1, CTSV, TPST2, TF, SFN, CCL3L3, CYTL1, SUMO3, IL20, NEURL4, PAPPA, CDK5, SEMG1, RABEPK, TESC, ROR1, APOE, LILRA3, C1S, CRLF1, MST1R,
APEX1, CST3, OLFM2, SPTLC1, APOM, CHP1, CELA2B, IL17F, PIGR, GDA, F10, EWSR1, NTRK3, CREG1, RET, CD300C, ATP2A3, NTS, B2M, B3GAT3, CELA2A, CDSN, TAGLN, MUL1, BMP7,
PCDHB4, CCL1, CCL3L1, NOG, ANXA2P2, RNASE6, NPDC1, LTA4H, CLSTN3, KIR2DS4, RPS3A, CDH3, TP53I13, APOD, PPP2R3A, TNFRSF19, C6, TFF3, LILRB5, PPA1, KIR3DL2, USP25, COL6A3, KIR3DL3, FCMR,
COL18A1, MCTS1, ADAMTSL2, IGFBP3, TFPI2, ANK2, TNFRSF11B, PARVA, APOB, FAM107B, IL34, TAC1, MSMB, TNFRSF8, S100A4, TIMP1, EVA1C, KLK1, KDR, C1QA, CCNH, CBX5, KIR2DL1, KIR2DS5, DLL1,
CTF1, PROC, OAF, GZMH, PTPN9, CFP, FCRL3, CBR1, CHI3L1, FAH, ITGA1, CCL3, FCRL2, NPTN, ATP1B1, CFH, MFAP2, CSRP2, A2M, LRP1B, ENTREP1, FLT4, BPIFB1, CHGA, KIR2DL2,
BGN, KIR3DP1, NXPH1, FSTL4, SERPINA7, IL5RA, NPC2, VEGFA, IGFLR1, RECQL, TNFSF8, SCP2D1, REG3G, NAGPA, SERPINA3
